Organism: Candida tropicalis MYA-3404
Source: Gene Ontology annotations
Aspect: cellular component
Evidence codes: IEA electronic annotation

Genes annotated directly: located in, IEA (9):
- CTRG_02493 (DNA topoisomerase 3)
- TOP2 (DNA topoisomerase 2)
- SMC1 (cohesin subunit)
- SMC4 (condensin subunit)
- SMC2 (condensin subunit)
- SET2 (histone methyltransferase)
- SMC3 (cohesin subunit)
- SPO11 (Spo11p)
- TOP1 (DNA topoisomerase 1)

Further genes annotated to more specific terms (100):
ACT1 ADA2 ARP4 ARP9 BCR1 BRG1 CDC13 CDC5 CSE4 CTA26 CTF5 CTRG_00522 CTRG_00701 CTRG_01126 CTRG_01148 CTRG_01229 CTRG_01442 CTRG_01748 CTRG_02042 CTRG_02136 CTRG_02434 CTRG_02589 CTRG_02827 CTRG_03700 CTRG_04010
CTRG_04401 CTRG_04408 CTRG_04586 CTRG_04674 CTRG_04739 CTRG_04797 CTRG_04822 CTRG_05667 CTRG_05903 DAD1 DAD2 DAM1 DDC1 DLH1 EAF3 EAF6 EAF7 EPL1 ESA1 EST3 FHL1 GCN5 HAT1 HFL1 HHF1
HHF22 HHT1 HHT2 HHT21 HMO1 HTA1 HTA2 HTA3 HTB1 IPL1 MAD2 MCD1 MCM1 MCM2 MEC3 MGM101 MIF2 MMS21 MTW1 NBN1 NDT80 NGG1 NOP1 NPL6 NUF2
ORC1 ORC3 ORC4 POL32 RAP1 RCA1 RFC1 ROB1 SET3 SFL1 SFL2 SGO1 SKP1 SNF2 SNF5 SPT3 STN1 SWC4 SWI1 TBF1 TEC1 TEN1 VID21 WOR1 YAF9

GO term: chromosome
A structure composed of a very long molecule of DNA and associated proteins (e.g. histones) that carries hereditary information.
Identifier: GO:0005694
Parent terms: is a intracellular membraneless organelle
Child terms with annotated genes: nuclear chromosome (14); mitochondrial chromosome (2); chromatin (61); condensed chromosome (17); origin recognition complex (6); replication fork (2); chromosomal region (23)
